PRECSIT (Homo sapiens): relations recorded in curated interaction databases

PRECSIT interacts with AKAP9 (BioGRID) [PMID 33961781]; ATG2B (BioGRID) [PMID 33961781]; FOCAD (BioGRID) [PMID 33961781]; MAP1A (BioGRID) [PMID 33961781]; PACSIN2 (BioGRID) [PMID 33961781]; PRKAR2B (BioGRID) [PMID 33961781]; SNX18 (BioGRID) [PMID 33961781]; WDHD1 (BioGRID) [PMID 33961781].